FBXO family protein binding
Macaca mulatta, Gene Ontology annotations

Binding to a member of the FBXO protein family. Members of this family have an F-box protein motif of approximately 50 amino acids that functions as a site of protein-protein interaction.

Identifier: GO:0098770
Parent terms: is a protein binding
Aspect: molecular function
Evidence codes: IEA electronic annotation

Genes annotated directly (2):
- CDK6 (cyclin dependent kinase 6): enables, IEA
- BIRC2 (baculoviral IAP repeat containing 2): enables, IEA
